# PMC5099888-srep36303-s3.xls-Tob 50 Down-Table S2 The Top 50 Genes Downpregulated In SG Clone C2

Organism: Homo sapiens
Source: Enrichr library Rummagene signatures
Set type: gene sets mined from supplementary tables of open-access papers
Resource: https://rummagene.com/

Labelled down (52):
- APBB1IP (amyloid beta precursor protein binding family B member 1 interacting protein)
- API5 (apoptosis inhibitor 5)
- APLP2 (amyloid beta precursor like protein 2)
- ARHGEF12 (Rho guanine nucleotide exchange factor 12)
- ARHGEF2 (Rho/Rac guanine nucleotide exchange factor 2)
- BNC1 (basonuclin zinc finger protein 1)
- CCL26 (C-C motif chemokine ligand 26)
- CDA (cytidine deaminase)
- CHI3L1 (chitinase 3 like 1)
- CMKLR2 (chemerin chemokine-like receptor 2)
- COL12A1 (collagen type XII alpha 1 chain)
- COL6A3 (collagen type VI alpha 3 chain)
- COL8A1 (collagen type VIII alpha 1 chain)
- CRISPLD2 (cysteine rich secretory protein LCCL domain containing 2)
- CTSH (cathepsin H)
- EPHB2 (EPH receptor B2)
- EYA2 (EYA transcriptional coactivator and phosphatase 2)
- FGF7 (fibroblast growth factor 7)
- FIBCD1 (fibrinogen C domain containing 1)
- FNDC1 (fibronectin type III domain containing 1)
- FOLR2 (folate receptor beta)
- FOLR3 (folate receptor gamma)
- HOXA10 (homeobox A10)
- HOXC10 (homeobox C10)
- INHBA (inhibin subunit beta A)
- ITGAV (integrin subunit alpha V)
- KCNMA1 (potassium calcium-activated channel subfamily M alpha 1)
- KCTD12 (potassium channel tetramerization domain containing 12)
- KDM2A (lysine demethylase 2A)
- KRTAP1-1 (keratin associated protein 1-1)
- KRTAP1-3 (keratin associated protein 1-3)
- KRTAP1-4 (keratin associated protein 1-4)
- KRTAP1-5 (keratin associated protein 1-5)
- LIMCH1 (LIM and calponin homology domains 1)
- MCAM (melanoma cell adhesion molecule)
- MYO1B (myosin IB)
- NDN (necdin, MAGE family member)
- NRP2 (neuropilin 2)
- PEAR1 (platelet endothelial aggregation receptor 1)
- PITX1 (paired like homeodomain 1)
- PLEC (plectin)
- PRKAR1A (protein kinase cAMP-dependent type I regulatory subunit alpha)
- RCAN1 (regulator of calcineurin 1)
- S1PR1 (sphingosine-1-phosphate receptor 1)
- SF1 (splicing factor 1)
- SHISAL1 (shisa like 1)
- SPP1 (secreted phosphoprotein 1)
- SRRM1 (serine and arginine repetitive matrix 1)
- TENM2 (teneurin transmembrane protein 2)
- TFG (trafficking from ER to golgi regulator)
- TPM1 (tropomyosin 1)
- UHMK1 (U2AF homology motif kinase 1)

Study: PMC5099888
